# T-helper 2 cell cytokine production

Organism: Homo sapiens
Source: miEAA, miRPathDB GO Biological process mature

microRNAs (4):
- hsa-miR-223-3p
- hsa-miR-146a-5p
- hsa-miR-29b-3p
- hsa-miR-365a-3p
